TG(20:3(5Z,8Z,11Z)/20:2n6/24:1(15Z))
Homo sapiens, Harmonizome dataset HMDB Metabolites of Enzymes

Link: http://www.hmdb.ca/metabolites/HMDB51177
Set type: metabolite
Association: protein-metabolite associations by manual literature curation
Measurement: association by literature curation

Genes (34):
- PNLIPRP2 (pancreatic lipase related protein 2 (gene/pseudogene))
- LIPC (lipase C, hepatic type)
- CEL (carboxyl ester lipase)
- PLB1 (phospholipase B1)
- CD36 (CD36 molecule (CD36 blood group))
- DGAT1 (diacylglycerol O-acyltransferase 1)
- APOA5 (apolipoprotein A5)
- PNLIP (pancreatic lipase)
- CPT2 (carnitine palmitoyltransferase 2)
- LPL (lipoprotein lipase)
- SLC27A1 (solute carrier family 27 member 1)
- APOC3 (apolipoprotein C3)
- DGAT2 (diacylglycerol O-acyltransferase 2)
- MTTP (microsomal triglyceride transfer protein)
- P4HB (prolyl 4-hydroxylase subunit beta)
- PNLIPRP1 (pancreatic lipase related protein 1)
- APOB (apolipoprotein B)
- MOGAT1 (monoacylglycerol O-acyltransferase 1)
- APOE (apolipoprotein E)
- LIPA (lipase A, lysosomal acid type)
- CPT1A (carnitine palmitoyltransferase 1A)
- LIPE (lipase E, hormone sensitive type)
- LIPF (lipase F, gastric type)
- PNPLA3 (patatin like domain 3, 1-acylglycerol-3-phosphate O-acyltransferase)
- CETP (cholesteryl ester transfer protein)
- CES1 (carboxylesterase 1)
- MOGAT2 (monoacylglycerol O-acyltransferase 2)
- LIPG (lipase G, endothelial type)
- APOA4 (apolipoprotein A4)
- MGLL (monoglyceride lipase)
- MOGAT3 (monoacylglycerol O-acyltransferase 3)
- PNPLA4 (patatin like domain 4, phospholipase and triacylglycerol lipase)
- APOA1 (apolipoprotein A1)
- CPT1B (carnitine palmitoyltransferase 1B)
